Melanoma
Homo sapiens, miEAA, KEGG mature

microRNAs (1618):
hsa-let-7a-2-3p hsa-let-7a-3p hsa-let-7a-5p hsa-let-7b-3p hsa-let-7b-5p hsa-let-7c-3p hsa-let-7c-5p hsa-let-7d-5p hsa-let-7e-5p hsa-let-7f-1-3p hsa-let-7f-2-3p hsa-let-7f-5p hsa-let-7g-3p hsa-let-7g-5p hsa-let-7i-5p hsa-miR-1-3p hsa-miR-1-5p hsa-miR-100-3p hsa-miR-100-5p hsa-miR-101-3p hsa-miR-103a-3p hsa-miR-103b hsa-miR-105-5p hsa-miR-106a-3p hsa-miR-106a-5p
hsa-miR-106b-3p hsa-miR-106b-5p hsa-miR-107 hsa-miR-10a-3p hsa-miR-10a-5p hsa-miR-10b-3p hsa-miR-10b-5p hsa-miR-1178-5p hsa-miR-1179 hsa-miR-1182 hsa-miR-1185-1-3p hsa-miR-1185-2-3p hsa-miR-1193 hsa-miR-1197 hsa-miR-1199-3p hsa-miR-1200 hsa-miR-1202 hsa-miR-1206 hsa-miR-1207-3p hsa-miR-1207-5p hsa-miR-122-5p hsa-miR-1225-3p hsa-miR-1226-3p hsa-miR-1227-3p hsa-miR-1228-3p
hsa-miR-1228-5p hsa-miR-1229-3p hsa-miR-122b-3p hsa-miR-1233-3p hsa-miR-1233-5p hsa-miR-1234-3p hsa-miR-1236-3p hsa-miR-1237-5p hsa-miR-124-3p hsa-miR-124-5p hsa-miR-1243 hsa-miR-1244 hsa-miR-1245b-3p hsa-miR-1247-3p hsa-miR-1248 hsa-miR-1249-5p hsa-miR-1250-3p hsa-miR-1252-5p hsa-miR-1253 hsa-miR-1255a hsa-miR-1255b-5p hsa-miR-1257 hsa-miR-1258 hsa-miR-125a-3p hsa-miR-125a-5p
hsa-miR-125b-1-3p hsa-miR-125b-2-3p hsa-miR-125b-5p hsa-miR-126-3p hsa-miR-1260a hsa-miR-1260b hsa-miR-1262 hsa-miR-1264 hsa-miR-1266-3p hsa-miR-1267 hsa-miR-1268a hsa-miR-1268b hsa-miR-127-5p hsa-miR-1270 hsa-miR-1271-5p hsa-miR-1272 hsa-miR-1273h-5p hsa-miR-1275 hsa-miR-1276 hsa-miR-1277-5p hsa-miR-1278 hsa-miR-1279 hsa-miR-128-1-5p hsa-miR-128-3p hsa-miR-1281
hsa-miR-1283 hsa-miR-1284 hsa-miR-1285-3p hsa-miR-1287-5p hsa-miR-1288-3p hsa-miR-129-2-3p hsa-miR-129-5p hsa-miR-1293 hsa-miR-1294 hsa-miR-1295b-5p hsa-miR-1296-3p hsa-miR-1296-5p hsa-miR-1297 hsa-miR-1298-5p hsa-miR-1299 hsa-miR-1303 hsa-miR-1304-3p hsa-miR-1304-5p hsa-miR-1305 hsa-miR-1306-3p hsa-miR-1307-3p hsa-miR-130a-3p hsa-miR-130a-5p hsa-miR-130b-3p hsa-miR-130b-5p
hsa-miR-132-3p hsa-miR-1322 hsa-miR-1323 hsa-miR-1324 hsa-miR-133a-3p hsa-miR-133a-5p hsa-miR-133b hsa-miR-134-3p hsa-miR-134-5p hsa-miR-1343-3p hsa-miR-1343-5p hsa-miR-135a-5p hsa-miR-135b-3p hsa-miR-137-3p hsa-miR-138-5p hsa-miR-139-3p hsa-miR-139-5p hsa-miR-140-3p hsa-miR-140-5p hsa-miR-141-3p hsa-miR-142-3p hsa-miR-142-5p hsa-miR-143-3p hsa-miR-143-5p hsa-miR-144-3p
hsa-miR-144-5p hsa-miR-145-3p hsa-miR-145-5p hsa-miR-1468-3p hsa-miR-146a-5p hsa-miR-146b-3p hsa-miR-146b-5p hsa-miR-1470 hsa-miR-1471 hsa-miR-147a hsa-miR-147b-3p hsa-miR-148a-3p hsa-miR-148a-5p hsa-miR-148b-3p hsa-miR-149-3p hsa-miR-149-5p hsa-miR-150-3p hsa-miR-150-5p hsa-miR-151a-5p hsa-miR-151b hsa-miR-152-3p hsa-miR-152-5p hsa-miR-153-3p hsa-miR-153-5p hsa-miR-1537-5p
hsa-miR-154-3p hsa-miR-155-3p hsa-miR-155-5p hsa-miR-1587 hsa-miR-15a-5p hsa-miR-15b-3p hsa-miR-15b-5p hsa-miR-16-1-3p hsa-miR-16-5p hsa-miR-17-3p hsa-miR-17-5p hsa-miR-181a-5p hsa-miR-181b-2-3p hsa-miR-181b-3p hsa-miR-181b-5p hsa-miR-181c-3p hsa-miR-181c-5p hsa-miR-181d-5p hsa-miR-182-5p hsa-miR-1825 hsa-miR-1827 hsa-miR-183-3p hsa-miR-183-5p hsa-miR-184 hsa-miR-185-3p
hsa-miR-185-5p hsa-miR-186-3p hsa-miR-186-5p hsa-miR-187-5p hsa-miR-188-3p hsa-miR-188-5p hsa-miR-18a-3p hsa-miR-18a-5p hsa-miR-18b-3p hsa-miR-18b-5p hsa-miR-1908-3p hsa-miR-1908-5p hsa-miR-1909-3p hsa-miR-190a-3p hsa-miR-190a-5p hsa-miR-190b-5p hsa-miR-191-5p hsa-miR-1910-3p hsa-miR-1911-3p hsa-miR-1912-3p hsa-miR-1914-3p hsa-miR-1915-5p hsa-miR-192-3p hsa-miR-192-5p hsa-miR-193a-3p
hsa-miR-193a-5p hsa-miR-193b-3p hsa-miR-193b-5p hsa-miR-194-3p hsa-miR-194-5p hsa-miR-195-3p hsa-miR-195-5p hsa-miR-196a-3p hsa-miR-196a-5p hsa-miR-196b-3p hsa-miR-196b-5p hsa-miR-197-3p hsa-miR-1972 hsa-miR-1976 hsa-miR-198 hsa-miR-199a-3p hsa-miR-199a-5p hsa-miR-199b-3p hsa-miR-199b-5p hsa-miR-19a-3p hsa-miR-19b-1-5p hsa-miR-19b-3p hsa-miR-200a-3p hsa-miR-200a-5p hsa-miR-200b-3p
hsa-miR-200c-3p hsa-miR-200c-5p hsa-miR-202-3p hsa-miR-203a-3p hsa-miR-203a-5p hsa-miR-204-3p hsa-miR-204-5p hsa-miR-205-3p hsa-miR-205-5p hsa-miR-2052 hsa-miR-2054 hsa-miR-206 hsa-miR-208a-3p hsa-miR-208b-3p hsa-miR-20a-3p hsa-miR-20a-5p hsa-miR-20b-3p hsa-miR-20b-5p hsa-miR-21-3p hsa-miR-21-5p hsa-miR-210-3p hsa-miR-211-3p hsa-miR-211-5p hsa-miR-2110 hsa-miR-2113
hsa-miR-2115-5p hsa-miR-2117 hsa-miR-212-3p hsa-miR-214-3p hsa-miR-214-5p hsa-miR-215-5p hsa-miR-216a-5p hsa-miR-216b-3p hsa-miR-216b-5p hsa-miR-217-5p hsa-miR-218-1-3p hsa-miR-218-5p hsa-miR-219a-2-3p hsa-miR-219a-5p hsa-miR-219b-3p hsa-miR-22-3p hsa-miR-221-3p hsa-miR-221-5p hsa-miR-222-3p hsa-miR-222-5p hsa-miR-223-3p hsa-miR-223-5p hsa-miR-224-3p hsa-miR-224-5p hsa-miR-2276-3p
hsa-miR-2277-3p hsa-miR-2278 hsa-miR-2355-5p hsa-miR-2392 hsa-miR-23a-3p hsa-miR-23a-5p hsa-miR-23b-3p hsa-miR-23b-5p hsa-miR-24-3p hsa-miR-2467-3p hsa-miR-2467-5p hsa-miR-25-3p hsa-miR-25-5p hsa-miR-2681-5p hsa-miR-2682-3p hsa-miR-2682-5p hsa-miR-26a-1-3p hsa-miR-26a-2-3p hsa-miR-26a-5p hsa-miR-26b-3p hsa-miR-26b-5p hsa-miR-27a-3p hsa-miR-27a-5p hsa-miR-27b-3p hsa-miR-28-3p
hsa-miR-28-5p hsa-miR-2861 hsa-miR-296-3p hsa-miR-296-5p hsa-miR-297 hsa-miR-298 hsa-miR-299-3p hsa-miR-299-5p hsa-miR-29a-3p hsa-miR-29a-5p hsa-miR-29b-1-5p hsa-miR-29b-3p hsa-miR-29c-3p hsa-miR-300 hsa-miR-301a-3p hsa-miR-301a-5p hsa-miR-301b-3p hsa-miR-301b-5p hsa-miR-302a-3p hsa-miR-302a-5p hsa-miR-302b-3p hsa-miR-302b-5p hsa-miR-302c-3p hsa-miR-302c-5p hsa-miR-302d-3p
hsa-miR-302d-5p hsa-miR-302e hsa-miR-302f hsa-miR-3064-3p hsa-miR-3065-5p hsa-miR-3074-5p hsa-miR-30a-3p hsa-miR-30a-5p hsa-miR-30b-3p hsa-miR-30b-5p hsa-miR-30c-1-3p hsa-miR-30c-2-3p hsa-miR-30c-5p hsa-miR-30d-3p hsa-miR-30d-5p hsa-miR-30e-3p hsa-miR-30e-5p hsa-miR-31-3p hsa-miR-31-5p hsa-miR-3117-5p hsa-miR-3119 hsa-miR-3122 hsa-miR-3123 hsa-miR-3124-3p hsa-miR-3125
hsa-miR-3126-5p hsa-miR-3127-3p hsa-miR-3128 hsa-miR-3129-5p hsa-miR-3130-5p hsa-miR-3134 hsa-miR-3135a hsa-miR-3135b hsa-miR-3136-5p hsa-miR-3137 hsa-miR-3138 hsa-miR-3139 hsa-miR-3140-3p hsa-miR-3140-5p hsa-miR-3143 hsa-miR-3144-3p hsa-miR-3145-5p hsa-miR-3147 hsa-miR-3148 hsa-miR-3149 hsa-miR-3150a-3p hsa-miR-3150b-3p hsa-miR-3152-3p hsa-miR-3153 hsa-miR-3156-3p
hsa-miR-3156-5p hsa-miR-3157-3p hsa-miR-3157-5p hsa-miR-3158-5p hsa-miR-3159 hsa-miR-3160-3p hsa-miR-3160-5p hsa-miR-3163 hsa-miR-3165 hsa-miR-3169 hsa-miR-3170 hsa-miR-3175 hsa-miR-3179 hsa-miR-3180 hsa-miR-3180-3p hsa-miR-3180-5p hsa-miR-3183 hsa-miR-3184-5p hsa-miR-3187-5p hsa-miR-3188 hsa-miR-3189-5p hsa-miR-3190-3p hsa-miR-3190-5p hsa-miR-3191-5p hsa-miR-3192-5p
hsa-miR-3194-3p hsa-miR-3196 hsa-miR-3197 hsa-miR-32-3p hsa-miR-32-5p hsa-miR-3200-5p hsa-miR-3201 hsa-miR-3202 hsa-miR-320a-3p hsa-miR-320b hsa-miR-323a-5p hsa-miR-323b-3p hsa-miR-324-5p hsa-miR-326 hsa-miR-328-3p hsa-miR-328-5p hsa-miR-329-3p hsa-miR-330-3p hsa-miR-330-5p hsa-miR-331-3p hsa-miR-331-5p hsa-miR-335-3p hsa-miR-335-5p hsa-miR-338-3p hsa-miR-339-5p
hsa-miR-33a-3p hsa-miR-340-5p hsa-miR-342-3p hsa-miR-342-5p hsa-miR-345-5p hsa-miR-346 hsa-miR-34a-3p hsa-miR-34a-5p hsa-miR-34b-3p hsa-miR-34b-5p hsa-miR-34c-5p hsa-miR-3529-3p hsa-miR-3605-5p hsa-miR-3606-3p hsa-miR-3606-5p hsa-miR-3609 hsa-miR-361-3p hsa-miR-361-5p hsa-miR-3612 hsa-miR-3613-3p hsa-miR-3613-5p hsa-miR-3614-3p hsa-miR-3614-5p hsa-miR-3616-3p hsa-miR-3616-5p
hsa-miR-3617-3p hsa-miR-3617-5p hsa-miR-3619-5p hsa-miR-362-3p hsa-miR-3620-3p hsa-miR-3620-5p hsa-miR-3622a-3p hsa-miR-3622b-3p hsa-miR-3622b-5p hsa-miR-363-3p hsa-miR-363-5p hsa-miR-3646 hsa-miR-3648 hsa-miR-3649 hsa-miR-3650 hsa-miR-3652 hsa-miR-3657 hsa-miR-3658 hsa-miR-3659 hsa-miR-365a-3p hsa-miR-365b-3p hsa-miR-3662 hsa-miR-3663-3p hsa-miR-3663-5p hsa-miR-3664-5p
hsa-miR-3665 hsa-miR-3666 hsa-miR-3668 hsa-miR-367-3p hsa-miR-367-5p hsa-miR-3671 hsa-miR-3672 hsa-miR-3674 hsa-miR-3678-3p hsa-miR-3678-5p hsa-miR-3679-3p hsa-miR-3682-5p hsa-miR-3685 hsa-miR-3686 hsa-miR-3688-5p hsa-miR-3689a-3p hsa-miR-3689b-3p hsa-miR-3689c hsa-miR-3689d hsa-miR-369-3p hsa-miR-3690 hsa-miR-3691-3p hsa-miR-3692-3p hsa-miR-3692-5p hsa-miR-370-3p
hsa-miR-370-5p hsa-miR-3714 hsa-miR-371a-5p hsa-miR-371b-3p hsa-miR-371b-5p hsa-miR-372-3p hsa-miR-372-5p hsa-miR-373-3p hsa-miR-373-5p hsa-miR-374a-3p hsa-miR-374a-5p hsa-miR-374b-5p hsa-miR-375-3p hsa-miR-376a-3p hsa-miR-376a-5p hsa-miR-376b-3p hsa-miR-376c-3p hsa-miR-377-3p hsa-miR-377-5p hsa-miR-378a-3p hsa-miR-378a-5p hsa-miR-378b hsa-miR-378c hsa-miR-378d hsa-miR-378e
hsa-miR-378f hsa-miR-378h hsa-miR-378i hsa-miR-378j hsa-miR-380-5p hsa-miR-381-3p hsa-miR-382-3p hsa-miR-382-5p hsa-miR-383-5p hsa-miR-384 hsa-miR-3907 hsa-miR-3909 hsa-miR-3910 hsa-miR-3911 hsa-miR-3913-5p hsa-miR-3915 hsa-miR-3916 hsa-miR-3919 hsa-miR-3922-5p hsa-miR-3924 hsa-miR-3925-5p hsa-miR-3926 hsa-miR-3927-3p hsa-miR-3927-5p hsa-miR-3928-3p
hsa-miR-3929 hsa-miR-3934-5p hsa-miR-3935 hsa-miR-3936 hsa-miR-3937 hsa-miR-3940-5p hsa-miR-3941 hsa-miR-3972 hsa-miR-3973 hsa-miR-3975 hsa-miR-3976 hsa-miR-3977 hsa-miR-409-3p hsa-miR-410-3p hsa-miR-412-3p hsa-miR-421 hsa-miR-422a hsa-miR-423-3p hsa-miR-423-5p hsa-miR-424-5p hsa-miR-425-5p hsa-miR-4252 hsa-miR-4253 hsa-miR-4254 hsa-miR-4256
hsa-miR-4257 hsa-miR-4260 hsa-miR-4261 hsa-miR-4264 hsa-miR-4265 hsa-miR-4266 hsa-miR-4267 hsa-miR-4268 hsa-miR-4269 hsa-miR-4271 hsa-miR-4272 hsa-miR-4273 hsa-miR-4276 hsa-miR-4277 hsa-miR-4279 hsa-miR-4281 hsa-miR-4282 hsa-miR-4283 hsa-miR-4284 hsa-miR-4286 hsa-miR-4287 hsa-miR-4289 hsa-miR-429 hsa-miR-4290 hsa-miR-4291
hsa-miR-4292 hsa-miR-4295 hsa-miR-4296 hsa-miR-4297 hsa-miR-4299 hsa-miR-4300 hsa-miR-4301 hsa-miR-4302 hsa-miR-4306 hsa-miR-4307 hsa-miR-4308 hsa-miR-431-5p hsa-miR-4310 hsa-miR-4311 hsa-miR-4314 hsa-miR-4316 hsa-miR-4317 hsa-miR-4318 hsa-miR-432-3p hsa-miR-432-5p hsa-miR-4322 hsa-miR-4324 hsa-miR-4325 hsa-miR-4326 hsa-miR-4328
hsa-miR-4329 hsa-miR-433-3p hsa-miR-4418 hsa-miR-4420 hsa-miR-4421 hsa-miR-4423-3p hsa-miR-4423-5p hsa-miR-4424 hsa-miR-4425 hsa-miR-4426 hsa-miR-4430 hsa-miR-4433a-3p hsa-miR-4433a-5p hsa-miR-4433b-3p hsa-miR-4433b-5p hsa-miR-4434 hsa-miR-4435 hsa-miR-4436a hsa-miR-4436b-3p hsa-miR-4438 hsa-miR-4439 hsa-miR-4446-3p hsa-miR-4450 hsa-miR-4451 hsa-miR-4453
hsa-miR-4455 hsa-miR-4456 hsa-miR-4458 hsa-miR-4464 hsa-miR-4465 hsa-miR-4467 hsa-miR-4468 hsa-miR-4469 hsa-miR-4470 hsa-miR-4478 hsa-miR-448 hsa-miR-4480 hsa-miR-4482-5p hsa-miR-4483 hsa-miR-4485-5p hsa-miR-4486 hsa-miR-4487 hsa-miR-4488 hsa-miR-4490 hsa-miR-4491 hsa-miR-4492 hsa-miR-4496 hsa-miR-4498 hsa-miR-449a hsa-miR-449b-3p
hsa-miR-449b-5p hsa-miR-449c-5p hsa-miR-4500 hsa-miR-4504 hsa-miR-4505 hsa-miR-4506 hsa-miR-4507 hsa-miR-4508 hsa-miR-450a-1-3p hsa-miR-450a-2-3p hsa-miR-450b-3p hsa-miR-4510 hsa-miR-4511 hsa-miR-4513 hsa-miR-4514 hsa-miR-4516 hsa-miR-4517 hsa-miR-451a hsa-miR-451b hsa-miR-452-5p hsa-miR-4524a-3p hsa-miR-4524a-5p hsa-miR-4524b-3p hsa-miR-4524b-5p hsa-miR-4525
hsa-miR-4527 hsa-miR-4530 hsa-miR-4531 hsa-miR-4533 hsa-miR-4534 hsa-miR-4535 hsa-miR-4537 hsa-miR-4538 hsa-miR-4539 hsa-miR-454-3p hsa-miR-454-5p hsa-miR-455-3p hsa-miR-455-5p hsa-miR-4632-3p hsa-miR-4632-5p hsa-miR-4633-3p hsa-miR-4635 hsa-miR-4638-3p hsa-miR-4638-5p hsa-miR-4639-3p hsa-miR-4640-5p hsa-miR-4641 hsa-miR-4642 hsa-miR-4643 hsa-miR-4644
hsa-miR-4645-3p hsa-miR-4645-5p hsa-miR-4646-5p hsa-miR-4647 hsa-miR-4648 hsa-miR-4649-3p hsa-miR-4649-5p hsa-miR-4650-3p hsa-miR-4650-5p hsa-miR-4651 hsa-miR-4653-3p hsa-miR-4654 hsa-miR-4655-5p hsa-miR-4656 hsa-miR-4657 hsa-miR-4658 hsa-miR-4659a-3p hsa-miR-4659b-3p hsa-miR-466 hsa-miR-4660 hsa-miR-4662a-3p hsa-miR-4662a-5p hsa-miR-4662b hsa-miR-4664-5p hsa-miR-4665-5p
hsa-miR-4666a-3p hsa-miR-4666a-5p hsa-miR-4666b hsa-miR-4667-3p hsa-miR-4668-5p hsa-miR-4669 hsa-miR-4670-3p hsa-miR-4672 hsa-miR-4673 hsa-miR-4675 hsa-miR-4678 hsa-miR-4680-3p hsa-miR-4680-5p hsa-miR-4681 hsa-miR-4682 hsa-miR-4683 hsa-miR-4685-3p hsa-miR-4685-5p hsa-miR-4686 hsa-miR-4688 hsa-miR-4689 hsa-miR-4690-3p hsa-miR-4691-3p hsa-miR-4691-5p hsa-miR-4692
hsa-miR-4693-3p hsa-miR-4693-5p hsa-miR-4694-3p hsa-miR-4695-3p hsa-miR-4695-5p hsa-miR-4697-3p hsa-miR-4697-5p hsa-miR-4698 hsa-miR-4700-3p hsa-miR-4701-3p hsa-miR-4701-5p hsa-miR-4703-3p hsa-miR-4705 hsa-miR-4708-5p hsa-miR-4709-3p hsa-miR-4710 hsa-miR-4711-3p hsa-miR-4714-5p hsa-miR-4715-3p hsa-miR-4715-5p hsa-miR-4716-3p hsa-miR-4717-3p hsa-miR-4717-5p hsa-miR-4718 hsa-miR-4719
hsa-miR-4720-3p hsa-miR-4720-5p hsa-miR-4721 hsa-miR-4722-3p hsa-miR-4722-5p hsa-miR-4723-3p hsa-miR-4723-5p hsa-miR-4724-5p hsa-miR-4725-3p hsa-miR-4725-5p hsa-miR-4726-5p hsa-miR-4727-5p hsa-miR-4728-5p hsa-miR-4729 hsa-miR-4731-5p hsa-miR-4732-3p hsa-miR-4732-5p hsa-miR-4735-3p hsa-miR-4736 hsa-miR-4741 hsa-miR-4742-3p hsa-miR-4742-5p hsa-miR-4746-3p hsa-miR-4747-5p hsa-miR-4748
hsa-miR-4750-3p hsa-miR-4753-3p hsa-miR-4753-5p hsa-miR-4755-3p hsa-miR-4756-3p hsa-miR-4757-3p hsa-miR-4758-3p hsa-miR-4761-3p hsa-miR-4761-5p hsa-miR-4762-5p hsa-miR-4763-3p hsa-miR-4768-3p hsa-miR-4768-5p hsa-miR-4769-3p hsa-miR-4769-5p hsa-miR-4770 hsa-miR-4772-3p hsa-miR-4773 hsa-miR-4774-5p hsa-miR-4776-3p hsa-miR-4778-3p hsa-miR-4778-5p hsa-miR-4781-3p hsa-miR-4782-5p hsa-miR-4784
hsa-miR-4786-5p hsa-miR-4789-3p hsa-miR-4789-5p hsa-miR-4790-3p hsa-miR-4791 hsa-miR-4793-3p hsa-miR-4793-5p hsa-miR-4795-5p hsa-miR-4796-3p hsa-miR-4797-5p hsa-miR-4799-3p hsa-miR-4799-5p hsa-miR-4800-5p hsa-miR-4803 hsa-miR-4804-3p hsa-miR-483-3p hsa-miR-483-5p hsa-miR-484 hsa-miR-485-5p hsa-miR-486-3p hsa-miR-486-5p hsa-miR-487a-3p hsa-miR-487b-3p hsa-miR-488-3p hsa-miR-488-5p
hsa-miR-490-3p hsa-miR-490-5p hsa-miR-491-3p hsa-miR-491-5p hsa-miR-492 hsa-miR-493-5p hsa-miR-494-3p hsa-miR-494-5p hsa-miR-495-3p hsa-miR-496 hsa-miR-497-5p hsa-miR-498-5p hsa-miR-4999-5p hsa-miR-499a-3p hsa-miR-499a-5p hsa-miR-499b-3p hsa-miR-5000-3p hsa-miR-5000-5p hsa-miR-5001-3p hsa-miR-5001-5p hsa-miR-5003-3p hsa-miR-5003-5p hsa-miR-5006-5p hsa-miR-5007-3p hsa-miR-5007-5p
hsa-miR-5008-5p hsa-miR-5009-3p hsa-miR-500a-3p hsa-miR-500b-3p hsa-miR-501-3p hsa-miR-5010-3p hsa-miR-5010-5p hsa-miR-5011-5p hsa-miR-502-3p hsa-miR-502-5p hsa-miR-503-5p hsa-miR-504-3p hsa-miR-504-5p hsa-miR-505-3p hsa-miR-505-5p hsa-miR-506-3p hsa-miR-506-5p hsa-miR-508-5p hsa-miR-5087 hsa-miR-5088-3p hsa-miR-5089-5p hsa-miR-509-3-5p hsa-miR-509-5p hsa-miR-5090 hsa-miR-5091
hsa-miR-5093 hsa-miR-511-3p hsa-miR-511-5p hsa-miR-512-5p hsa-miR-513a-3p hsa-miR-513a-5p hsa-miR-513b-3p hsa-miR-513c-3p hsa-miR-514a-3p hsa-miR-514a-5p hsa-miR-514b-3p hsa-miR-515-3p hsa-miR-516a-3p hsa-miR-516b-3p hsa-miR-516b-5p hsa-miR-5189-5p hsa-miR-518c-3p hsa-miR-518c-5p hsa-miR-518d-5p hsa-miR-518e-5p hsa-miR-518f-5p hsa-miR-5190 hsa-miR-5192 hsa-miR-5193 hsa-miR-5194
hsa-miR-5195-3p hsa-miR-5196-3p hsa-miR-5196-5p hsa-miR-5197-3p hsa-miR-5197-5p hsa-miR-519a-3p hsa-miR-519a-5p hsa-miR-519b-3p hsa-miR-519b-5p hsa-miR-519c-3p hsa-miR-519c-5p hsa-miR-519d-3p hsa-miR-519e-3p hsa-miR-520a-3p hsa-miR-520a-5p hsa-miR-520b-3p hsa-miR-520c-3p hsa-miR-520c-5p hsa-miR-520d-3p hsa-miR-520d-5p hsa-miR-520e-3p hsa-miR-520f-5p hsa-miR-520g-3p hsa-miR-520g-5p hsa-miR-520h
hsa-miR-522-3p hsa-miR-522-5p hsa-miR-523-5p hsa-miR-524-5p hsa-miR-525-5p hsa-miR-526a-5p hsa-miR-526b-3p hsa-miR-526b-5p hsa-miR-539-5p hsa-miR-541-3p hsa-miR-541-5p hsa-miR-542-3p hsa-miR-542-5p hsa-miR-543 hsa-miR-544a hsa-miR-544b hsa-miR-545-3p hsa-miR-545-5p hsa-miR-548a-5p hsa-miR-548ab hsa-miR-548ac hsa-miR-548ad-5p hsa-miR-548ae-3p hsa-miR-548ae-5p hsa-miR-548ah-3p
hsa-miR-548ah-5p hsa-miR-548aj-3p hsa-miR-548ak hsa-miR-548am-3p hsa-miR-548am-5p hsa-miR-548an hsa-miR-548ap-5p hsa-miR-548aq-3p hsa-miR-548aq-5p hsa-miR-548ar-5p hsa-miR-548as-3p hsa-miR-548as-5p hsa-miR-548at-5p hsa-miR-548au-3p hsa-miR-548au-5p hsa-miR-548av-3p hsa-miR-548av-5p hsa-miR-548ay-5p hsa-miR-548az-5p hsa-miR-548b-3p hsa-miR-548b-5p hsa-miR-548bb-3p hsa-miR-548bb-5p hsa-miR-548c-3p hsa-miR-548c-5p
hsa-miR-548d-3p hsa-miR-548d-5p hsa-miR-548e-3p hsa-miR-548g-3p hsa-miR-548h-3p hsa-miR-548h-5p hsa-miR-548i hsa-miR-548j-3p hsa-miR-548j-5p hsa-miR-548k hsa-miR-548l hsa-miR-548m hsa-miR-548n hsa-miR-548o-5p hsa-miR-548p hsa-miR-548q hsa-miR-548s hsa-miR-548t-5p hsa-miR-548u hsa-miR-548v hsa-miR-548w hsa-miR-548x-3p hsa-miR-548y hsa-miR-548z hsa-miR-550a-3p
hsa-miR-551b-5p hsa-miR-552-3p hsa-miR-552-5p hsa-miR-556-5p hsa-miR-5571-5p hsa-miR-5572 hsa-miR-5579-3p hsa-miR-558 hsa-miR-5580-3p hsa-miR-5581-5p hsa-miR-5582-3p hsa-miR-5582-5p hsa-miR-5583-3p hsa-miR-5584-5p hsa-miR-5585-3p hsa-miR-5586-3p hsa-miR-5587-3p hsa-miR-5587-5p hsa-miR-5588-5p hsa-miR-5589-3p hsa-miR-5589-5p hsa-miR-559 hsa-miR-5590-3p hsa-miR-5591-3p hsa-miR-5591-5p
hsa-miR-561-3p hsa-miR-561-5p hsa-miR-562 hsa-miR-563 hsa-miR-564 hsa-miR-567 hsa-miR-5680 hsa-miR-5681a hsa-miR-5681b hsa-miR-5682 hsa-miR-5685 hsa-miR-5688 hsa-miR-569 hsa-miR-5691 hsa-miR-5692b hsa-miR-5692c hsa-miR-5693 hsa-miR-5695 hsa-miR-5696 hsa-miR-5697 hsa-miR-5698 hsa-miR-5699-3p hsa-miR-5699-5p hsa-miR-570-3p hsa-miR-5701
hsa-miR-5702 hsa-miR-5703 hsa-miR-5706 hsa-miR-571 hsa-miR-572 hsa-miR-573 hsa-miR-5739 hsa-miR-574-3p hsa-miR-574-5p hsa-miR-576-3p hsa-miR-576-5p hsa-miR-577 hsa-miR-578 hsa-miR-5787 hsa-miR-579-3p hsa-miR-581 hsa-miR-582-5p hsa-miR-583 hsa-miR-584-5p hsa-miR-585-3p hsa-miR-588 hsa-miR-589-3p hsa-miR-590-3p hsa-miR-590-5p hsa-miR-592
hsa-miR-593-3p hsa-miR-593-5p hsa-miR-595 hsa-miR-597-5p hsa-miR-599 hsa-miR-600 hsa-miR-603 hsa-miR-605-5p hsa-miR-6069 hsa-miR-607 hsa-miR-6072 hsa-miR-6073 hsa-miR-6074 hsa-miR-6077 hsa-miR-6079 hsa-miR-608 hsa-miR-6084 hsa-miR-6085 hsa-miR-6086 hsa-miR-6088 hsa-miR-6089 hsa-miR-6090 hsa-miR-610 hsa-miR-612 hsa-miR-6124
hsa-miR-6126 hsa-miR-6127 hsa-miR-6129 hsa-miR-613 hsa-miR-6130 hsa-miR-6132 hsa-miR-6133 hsa-miR-6134 hsa-miR-615-3p hsa-miR-615-5p hsa-miR-616-3p hsa-miR-616-5p hsa-miR-619-3p hsa-miR-619-5p hsa-miR-620 hsa-miR-621 hsa-miR-622 hsa-miR-624-5p hsa-miR-625-3p hsa-miR-625-5p hsa-miR-627-3p hsa-miR-628-5p hsa-miR-629-3p hsa-miR-630 hsa-miR-634
hsa-miR-635 hsa-miR-637 hsa-miR-638 hsa-miR-639 hsa-miR-640 hsa-miR-641 hsa-miR-642a-3p hsa-miR-642a-5p hsa-miR-642b-3p hsa-miR-642b-5p hsa-miR-644a hsa-miR-645 hsa-miR-646 hsa-miR-6499-3p hsa-miR-650 hsa-miR-6500-3p hsa-miR-6500-5p hsa-miR-6501-3p hsa-miR-6501-5p hsa-miR-6502-3p hsa-miR-6503-3p hsa-miR-6503-5p hsa-miR-6504-3p hsa-miR-6505-5p hsa-miR-6506-5p
hsa-miR-6507-5p hsa-miR-6508-3p hsa-miR-6508-5p hsa-miR-651-3p hsa-miR-6511a-5p hsa-miR-6512-3p hsa-miR-6512-5p hsa-miR-6513-5p hsa-miR-6514-3p hsa-miR-6515-3p hsa-miR-6515-5p hsa-miR-6516-3p hsa-miR-6516-5p hsa-miR-652-5p hsa-miR-653-3p hsa-miR-654-3p hsa-miR-654-5p hsa-miR-655-5p hsa-miR-656-3p hsa-miR-657 hsa-miR-658 hsa-miR-659-5p hsa-miR-660-3p hsa-miR-660-5p hsa-miR-661
hsa-miR-663a hsa-miR-664b-3p hsa-miR-665 hsa-miR-668-3p hsa-miR-670-3p hsa-miR-671-5p hsa-miR-6715b-5p hsa-miR-6716-3p hsa-miR-6716-5p hsa-miR-6720-5p hsa-miR-6721-5p hsa-miR-6722-3p hsa-miR-6726-5p hsa-miR-6727-3p hsa-miR-6727-5p hsa-miR-6728-3p hsa-miR-6728-5p hsa-miR-6729-5p hsa-miR-6730-5p hsa-miR-6731-5p hsa-miR-6732-5p hsa-miR-6733-5p hsa-miR-6734-3p hsa-miR-6734-5p hsa-miR-6735-3p
hsa-miR-6735-5p hsa-miR-6736-3p hsa-miR-6736-5p hsa-miR-6737-5p hsa-miR-6738-3p hsa-miR-6738-5p hsa-miR-6739-3p hsa-miR-6739-5p hsa-miR-6740-5p hsa-miR-6741-3p hsa-miR-6742-3p hsa-miR-6743-5p hsa-miR-6745 hsa-miR-6746-5p hsa-miR-6747-3p hsa-miR-6747-5p hsa-miR-6748-3p hsa-miR-6749-3p hsa-miR-6749-5p hsa-miR-675-3p hsa-miR-675-5p hsa-miR-6751-5p hsa-miR-6752-3p hsa-miR-6752-5p hsa-miR-6753-3p
hsa-miR-6753-5p hsa-miR-6754-3p hsa-miR-6756-3p hsa-miR-6756-5p hsa-miR-6757-3p hsa-miR-6758-3p hsa-miR-6758-5p hsa-miR-6759-5p hsa-miR-676-5p hsa-miR-6760-5p hsa-miR-6761-5p hsa-miR-6762-3p hsa-miR-6763-5p hsa-miR-6764-3p hsa-miR-6765-3p hsa-miR-6765-5p hsa-miR-6766-5p hsa-miR-6768-3p hsa-miR-6768-5p hsa-miR-6769a-5p hsa-miR-6769b-3p hsa-miR-6769b-5p hsa-miR-6770-3p hsa-miR-6770-5p hsa-miR-6771-3p
hsa-miR-6771-5p hsa-miR-6773-3p hsa-miR-6774-5p hsa-miR-6775-5p hsa-miR-6777-3p hsa-miR-6778-3p hsa-miR-6778-5p hsa-miR-6779-5p hsa-miR-6780a-3p hsa-miR-6780a-5p hsa-miR-6780b-5p hsa-miR-6781-3p hsa-miR-6782-3p hsa-miR-6783-3p hsa-miR-6785-5p hsa-miR-6786-3p hsa-miR-6786-5p hsa-miR-6787-3p hsa-miR-6787-5p hsa-miR-6788-5p hsa-miR-6789-3p hsa-miR-6789-5p hsa-miR-6790-3p hsa-miR-6790-5p hsa-miR-6791-3p
hsa-miR-6791-5p hsa-miR-6792-3p hsa-miR-6794-3p hsa-miR-6794-5p hsa-miR-6795-5p hsa-miR-6796-5p hsa-miR-6797-5p hsa-miR-6798-5p hsa-miR-6799-5p hsa-miR-6801-5p hsa-miR-6802-5p hsa-miR-6803-3p hsa-miR-6803-5p hsa-miR-6804-3p hsa-miR-6804-5p hsa-miR-6805-3p hsa-miR-6805-5p hsa-miR-6807-5p hsa-miR-6808-3p hsa-miR-6808-5p hsa-miR-6809-3p hsa-miR-6810-5p hsa-miR-6811-3p hsa-miR-6812-5p hsa-miR-6813-5p
hsa-miR-6815-5p hsa-miR-6816-5p hsa-miR-6817-3p hsa-miR-6817-5p hsa-miR-6818-5p hsa-miR-6819-3p hsa-miR-6819-5p hsa-miR-6821-3p hsa-miR-6824-3p hsa-miR-6825-5p hsa-miR-6826-5p hsa-miR-6827-5p hsa-miR-6828-3p hsa-miR-6828-5p hsa-miR-6829-3p hsa-miR-6829-5p hsa-miR-6830-3p hsa-miR-6830-5p hsa-miR-6831-5p hsa-miR-6832-5p hsa-miR-6833-3p hsa-miR-6833-5p hsa-miR-6835-5p hsa-miR-6836-3p hsa-miR-6836-5p
hsa-miR-6837-5p hsa-miR-6838-5p hsa-miR-6839-5p hsa-miR-6840-3p hsa-miR-6841-3p hsa-miR-6841-5p hsa-miR-6842-3p hsa-miR-6842-5p hsa-miR-6843-3p hsa-miR-6845-3p hsa-miR-6846-3p hsa-miR-6846-5p hsa-miR-6847-3p hsa-miR-6847-5p hsa-miR-6848-3p hsa-miR-6848-5p hsa-miR-6849-3p hsa-miR-6851-5p hsa-miR-6852-3p hsa-miR-6852-5p hsa-miR-6853-3p hsa-miR-6853-5p hsa-miR-6854-5p hsa-miR-6855-3p hsa-miR-6855-5p
hsa-miR-6856-5p hsa-miR-6857-3p hsa-miR-6857-5p hsa-miR-6858-5p hsa-miR-6859-3p hsa-miR-6859-5p hsa-miR-6860 hsa-miR-6861-3p hsa-miR-6862-5p hsa-miR-6864-3p hsa-miR-6864-5p hsa-miR-6865-3p hsa-miR-6865-5p hsa-miR-6866-3p hsa-miR-6866-5p hsa-miR-6867-3p hsa-miR-6867-5p hsa-miR-6868-5p hsa-miR-6869-5p hsa-miR-6870-5p hsa-miR-6871-3p hsa-miR-6871-5p hsa-miR-6873-3p hsa-miR-6873-5p hsa-miR-6874-5p
hsa-miR-6875-5p hsa-miR-6877-3p hsa-miR-6878-3p hsa-miR-6878-5p hsa-miR-6879-3p hsa-miR-6879-5p hsa-miR-6880-5p hsa-miR-6881-3p hsa-miR-6882-3p hsa-miR-6882-5p hsa-miR-6883-3p hsa-miR-6883-5p hsa-miR-6884-3p hsa-miR-6884-5p hsa-miR-6885-3p hsa-miR-6885-5p hsa-miR-6886-3p hsa-miR-6887-3p hsa-miR-6887-5p hsa-miR-6888-5p hsa-miR-6889-3p hsa-miR-6890-3p hsa-miR-6891-3p hsa-miR-6893-3p hsa-miR-6893-5p
hsa-miR-6894-5p hsa-miR-6895-3p hsa-miR-6895-5p hsa-miR-7-1-3p hsa-miR-7-2-3p hsa-miR-7-5p hsa-miR-708-3p hsa-miR-708-5p hsa-miR-7106-5p hsa-miR-7107-3p hsa-miR-7107-5p hsa-miR-7109-3p hsa-miR-7109-5p hsa-miR-711 hsa-miR-7110-3p hsa-miR-7110-5p hsa-miR-7111-3p hsa-miR-7111-5p hsa-miR-7112-3p hsa-miR-7113-3p hsa-miR-7113-5p hsa-miR-7114-5p hsa-miR-7150 hsa-miR-7151-3p hsa-miR-7151-5p
hsa-miR-7152-5p hsa-miR-7154-3p hsa-miR-7155-5p hsa-miR-7156-3p hsa-miR-7156-5p hsa-miR-7157-5p hsa-miR-7159-5p hsa-miR-7160-5p hsa-miR-7161-3p hsa-miR-7161-5p hsa-miR-7162-3p hsa-miR-7162-5p hsa-miR-718 hsa-miR-744-3p hsa-miR-744-5p hsa-miR-7515 hsa-miR-758-3p hsa-miR-758-5p hsa-miR-759 hsa-miR-761 hsa-miR-762 hsa-miR-764 hsa-miR-765 hsa-miR-766-3p hsa-miR-766-5p
hsa-miR-767-3p hsa-miR-767-5p hsa-miR-769-3p hsa-miR-769-5p hsa-miR-7703 hsa-miR-7704 hsa-miR-7705 hsa-miR-7706 hsa-miR-7843-3p hsa-miR-7843-5p hsa-miR-7845-5p hsa-miR-7847-3p hsa-miR-7849-3p hsa-miR-7850-5p hsa-miR-7851-3p hsa-miR-7853-5p hsa-miR-7854-3p hsa-miR-7855-5p hsa-miR-7856-5p hsa-miR-7973 hsa-miR-7974 hsa-miR-7977 hsa-miR-7978 hsa-miR-802 hsa-miR-8054
hsa-miR-8055 hsa-miR-8060 hsa-miR-8063 hsa-miR-8064 hsa-miR-8065 hsa-miR-8066 hsa-miR-8067 hsa-miR-8068 hsa-miR-8069 hsa-miR-8071 hsa-miR-8073 hsa-miR-8075 hsa-miR-8077 hsa-miR-8078 hsa-miR-8080 hsa-miR-8082 hsa-miR-8084 hsa-miR-8085 hsa-miR-8485 hsa-miR-873-3p hsa-miR-873-5p hsa-miR-874-3p hsa-miR-875-3p hsa-miR-875-5p hsa-miR-876-3p
hsa-miR-877-3p hsa-miR-877-5p hsa-miR-885-3p hsa-miR-885-5p hsa-miR-887-5p hsa-miR-888-5p hsa-miR-889-3p hsa-miR-889-5p hsa-miR-891a-3p hsa-miR-891b hsa-miR-892a hsa-miR-892b hsa-miR-892c-5p hsa-miR-9-3p hsa-miR-9-5p hsa-miR-920 hsa-miR-922 hsa-miR-924 hsa-miR-92a-1-5p hsa-miR-92a-2-5p hsa-miR-92a-3p hsa-miR-92b-3p hsa-miR-92b-5p hsa-miR-93-3p hsa-miR-93-5p
hsa-miR-935 hsa-miR-936 hsa-miR-937-5p hsa-miR-938 hsa-miR-939-3p hsa-miR-939-5p hsa-miR-940 hsa-miR-942-5p hsa-miR-943 hsa-miR-944 hsa-miR-95-3p hsa-miR-95-5p hsa-miR-9500 hsa-miR-96-5p hsa-miR-98-3p hsa-miR-98-5p hsa-miR-99a-5p hsa-miR-99b-5p
